# negative regulation of cellular senescence

Organism: Canis lupus familiaris
Source: Gene Ontology annotations
Aspect: biological process
Evidence codes: IEA electronic annotation; ISS sequence or structural similarity

Any process that stops, prevents or reduces the frequency, rate or extent of cellular senescence.

Genes annotated directly (1):
- SLC6A6 (solute carrier family 6 member 6): involved in, IEA; ISS

Genes annotated directly: involved in, IEA (11):
- RBL1 (RB transcriptional corepressor like 1)
- CDK6 (cyclin dependent kinase 6)
- TWIST1 (twist family bHLH transcription factor 1)
- MIF (macrophage migration inhibitory factor)
- TERT (telomerase reverse transcriptase)
- SIRT6 (sirtuin 6)
- FBXO5 (F-box protein 5)
- TBX2 (T-box transcription factor 2)
- TERF2 (telomeric repeat binding factor 2)
- WNT1 (Wnt family member 1)
- AKT3 (AKT serine/threonine kinase 3)

Identifier: GO:2000773
Parent terms: is a negative regulation of cellular process; is a regulation of cellular senescence
Regulates: negatively regulates cellular senescence
